# Abnormality of the gastrointestinal tract

Organism: Homo sapiens
Source: Human Phenotype Ontology gene annotations
Further genes annotated only to more specific terms: 1820

An abnormality of the gastrointestinal tract.

Genes with this phenotype in their diseases (67):
- ARL6 (ARF like GTPase 6): Bardet-Biedl syndrome (ORPHA:110, occasional)
- SCAPER (S-phase cyclin A associated protein in the ER): Bardet-Biedl syndrome (ORPHA:110, occasional)
- BBS7 (Bardet-Biedl syndrome 7): Bardet-Biedl syndrome (ORPHA:110, occasional)
- POLG (DNA polymerase gamma, catalytic subunit): Mitochondrial neurogastrointestinal encephalomyopathy (ORPHA:298, frequent)
- MYH11 (myosin heavy chain 11): Megacystis-microcolon-intestinal hypoperistalsis syndrome (ORPHA:2241, frequent)
- BBS1 (Bardet-Biedl syndrome 1): Bardet-Biedl syndrome (ORPHA:110, occasional)
- BBIP1 (BBSome interacting protein 1): Bardet-Biedl syndrome (ORPHA:110, occasional)
- SSR4 (signal sequence receptor subunit 4): SSR4-CDG (ORPHA:370927, very frequent)
- MAP2K1 (mitogen-activated protein kinase kinase 1): Cardiofaciocutaneous syndrome (ORPHA:1340, occasional)
- STAT4 (signal transducer and activator of transcription 4): Pediatric systemic lupus erythematosus (ORPHA:93552, frequent)
- ACTG2 (actin gamma 2, smooth muscle): Megacystis-microcolon-intestinal hypoperistalsis syndrome (ORPHA:2241, frequent)
- RHOBTB2 (Rho related BTB domain containing 2): Alternating hemiplegia of childhood (ORPHA:2131, very frequent)
- SPP1 (secreted phosphoprotein 1): Pediatric systemic lupus erythematosus (ORPHA:93552, frequent)
- ALG3 (ALG3 alpha-1,3- mannosyltransferase): ALG3-CDG (ORPHA:79321, very frequent)
- LZTFL1 (leucine zipper transcription factor like 1): Bardet-Biedl syndrome (ORPHA:110, occasional)
- ATP1A2 (ATPase Na+/K+ transporting subunit alpha 2): Alternating hemiplegia of childhood (ORPHA:2131, very frequent)
- MYLK (myosin light chain kinase): Megacystis-microcolon-intestinal hypoperistalsis syndrome (ORPHA:2241, frequent)
- CCND1 (cyclin D1): Mantle cell lymphoma (ORPHA:52416, occasional)
- IFT172 (intraflagellar transport 172): Bardet-Biedl syndrome (ORPHA:110, occasional)
- SDCCAG8 (SHH signaling and ciliogenesis regulator SDCCAG8): Bardet-Biedl syndrome (ORPHA:110, occasional)
- WDPCP (WD repeat containing planar cell polarity effector): Bardet-Biedl syndrome (ORPHA:110, occasional)
- ATM (ATM serine/threonine kinase): Mantle cell lymphoma (ORPHA:52416, occasional)
- CEP19 (centrosomal protein 19): Bardet-Biedl syndrome (ORPHA:110, occasional)
- NPHP1 (nephrocystin 1): Bardet-Biedl syndrome (ORPHA:110, occasional)
- EFL1 (elongation factor like GTPase 1): Shwachman-Diamond syndrome (ORPHA:811, very frequent)
- BBS2 (Bardet-Biedl syndrome 2): Bardet-Biedl syndrome (ORPHA:110, occasional)
- RRM2B (ribonucleotide reductase regulatory TP53 inducible subunit M2B): Mitochondrial neurogastrointestinal encephalomyopathy (ORPHA:298, frequent)
- SLC1A3 (solute carrier family 1 member 3): Alternating hemiplegia of childhood (ORPHA:2131, very frequent)
- SAT1 (spermidine/spermine N1-acetyltransferase 1): Pediatric systemic lupus erythematosus (ORPHA:93552, frequent)
- KRAS (KRas proto-oncogene, GTPase): Cardiofaciocutaneous syndrome (ORPHA:1340, occasional)
- ATP1A3 (ATPase Na+/K+ transporting subunit alpha 3): Alternating hemiplegia of childhood (ORPHA:2131, very frequent)
- IRAK1 (interleukin 1 receptor associated kinase 1): Pediatric systemic lupus erythematosus (ORPHA:93552, frequent)
- MAP2K2 (mitogen-activated protein kinase kinase 2): Cardiofaciocutaneous syndrome (ORPHA:1340, occasional)
- CEP290 (centrosomal protein 290): Bardet-Biedl syndrome (ORPHA:110, occasional)
- ANTXR2 (ANTXR cell adhesion molecule 2): Infantile systemic hyalinosis (ORPHA:2176, very frequent); Juvenile hyaline fibromatosis (ORPHA:2028, occasional)
- MKKS (MKKS centrosomal shuttling protein): Bardet-Biedl syndrome (ORPHA:110, occasional)
- TTC8 (tetratricopeptide repeat domain 8): Bardet-Biedl syndrome (ORPHA:110, occasional)
- GYS2 (glycogen synthase 2): Glycogen storage disease due to hepatic glycogen synthase deficiency (ORPHA:2089, occasional)
- LIG3 (DNA ligase 3): Mitochondrial neurogastrointestinal encephalomyopathy (ORPHA:298, frequent)
- STK11 (serine/threonine kinase 11): Peutz-Jeghers syndrome (ORPHA:2869, very frequent)
- TRIM32 (tripartite motif containing 32): Bardet-Biedl syndrome (ORPHA:110, occasional)
- MKS1 (MKS transition zone complex subunit 1): Bardet-Biedl syndrome (ORPHA:110, occasional)
- TYMP (thymidine phosphorylase): Mitochondrial neurogastrointestinal encephalomyopathy (ORPHA:298, frequent)
- BTNL2 (butyrophilin like 2): Sarcoidosis (ORPHA:797, occasional)
- BBS10 (Bardet-Biedl syndrome 10): Bardet-Biedl syndrome (ORPHA:110, occasional)
- BBS5 (Bardet-Biedl syndrome 5): Bardet-Biedl syndrome (ORPHA:110, occasional)
- IGH (immunoglobulin heavy locus): Mantle cell lymphoma (ORPHA:52416, occasional)
- CFAP418 (cilia and flagella associated protein 418): Bardet-Biedl syndrome (ORPHA:110, occasional)
- ALG8 (ALG8 alpha-1,3-glucosyltransferase): ALG8-CDG (ORPHA:79325, frequent)
- SCLT1 (sodium channel and clathrin linker 1): Bardet-Biedl syndrome (ORPHA:110, occasional)
- BBS4 (Bardet-Biedl syndrome 4): Bardet-Biedl syndrome (ORPHA:110, occasional)
- BBS12 (Bardet-Biedl syndrome 12): Bardet-Biedl syndrome (ORPHA:110, occasional)
- POGZ (pogo transposable element derived with ZNF domain): White-Sutton syndrome (ORPHA:468678, frequent)
- MT-TL2 (mitochondrially encoded tRNA leucine 2 (CUN)): Alternating hemiplegia of childhood (ORPHA:2131, very frequent)
- RB1 (RB transcriptional corepressor 1): Monosomy 13q14 syndrome (ORPHA:1587, occasional)
- LMOD1 (leiomodin 1): Megacystis-microcolon-intestinal hypoperistalsis syndrome (ORPHA:2241, frequent)
- HLA-DRB1 (major histocompatibility complex, class II, DR beta 1): Sarcoidosis (ORPHA:797, occasional)
- SLC2A1 (solute carrier family 2 member 1): Alternating hemiplegia of childhood (ORPHA:2131, very frequent)
- SCN2A (sodium voltage-gated channel alpha subunit 2): Alternating hemiplegia of childhood (ORPHA:2131, very frequent)
- IFT74 (intraflagellar transport 74): Bardet-Biedl syndrome (ORPHA:110, occasional)
- CACNA1A (calcium voltage-gated channel subunit alpha1 A): Alternating hemiplegia of childhood (ORPHA:2131, very frequent)
- BRAF (B-Raf proto-oncogene, serine/threonine kinase): Cardiofaciocutaneous syndrome (ORPHA:1340, occasional)
- SBDS (SBDS ribosome maturation factor): Shwachman-Diamond syndrome (ORPHA:811, very frequent)
- DNAJC21 (DnaJ heat shock protein family (Hsp40) member C21): Shwachman-Diamond syndrome (ORPHA:811, very frequent)
- BBS9 (Bardet-Biedl syndrome 9): Bardet-Biedl syndrome (ORPHA:110, occasional)
- IFT27 (intraflagellar transport 27): Bardet-Biedl syndrome (ORPHA:110, occasional)
- ALG1 (ALG1 chitobiosyldiphosphodolichol beta-mannosyltransferase): ALG1-CDG (ORPHA:79327, frequent)

Identifier: HP:0011024
Synonyms: Abnormality of the GI tract
Parent terms: is a Abnormality of the digestive system
Child terms with annotated genes: Neoplasm of the gastrointestinal tract (289); Abnormal gastrointestinal tract morphology (1017); Functional abnormality of the gastrointestinal tract (1360)
